Organism: Homo sapiens
Source: ChEA3 tissue library, pancreas
Content: genes co-expressed with the factor in samples of this tissue

Co-expressed genes (300):
HTR6 DOCK11 RP11-864G5.1 CUBN SEMA3A ICAM5 HOXB8 GABRD ABCA10 DNER RSPO4 COL6A4P1 MTCYBP21 EPHA4 RTTN IL27RA RAB27B THSD1 EREG ALDH7A1 PKD1L1 RAP2B NRROS NR2F1 CHEK2
FAM86GP RP11-331H2.4 NKX2-5 HOXB9 GPAT3 ZNF280A NFU1P2 AC018641.7 RP11-761N21.2 PSPC1P1 UHRF2 MOK PDE10A UGT1A12P CCT7P2 SHC3 H2AP ADARB1 SPRY4 CBY2 LMNTD1 MTND5P1 SLC39A10 RP11-329A14.1 SGK1
NUF2 AK4P3 ALG1L13P LIPA MRPL30 RP11-178C3.8 CCDC68 BRINP3 TFAP2A F2R AC012512.1 IGF2BP3 SLC5A3 PTX3 ISM2 DLX1 DRC11 UBE2E3 RP11-573D15.1 FSD1 GINS4 GART ANKRD50 ERCC1 DDR2
GAS1 DENND10P1 SRGN TRIM55 C1QL4 RP11-294L11.1 TPTE2P6 NBPF7P SH3TC2 GPSM2 ERI1 KCNIP3 ME2 ERMP1 AC009487.6 DESI2 SLC6A12 SPTLC1P1 RP11-312J18.5 RP11-550F7.1 FAM86JP CLDN11 RUMY3 ZNF217 HSD17B1P1
RP11-819M15.2 EEF1E1P1 NUP155 NPAS1 ADAM11 CYB5B GEMIN5 CDC20P1 RP11-575G13.2 RCAN1 SERPINB9 RGMB INTS13 GOLGA8H PRPS2 CCDC71L COLGALT1 ERCC6 GMPS UAP1 PGAP1 PDHX FEZ2 HNRNPA1P10 SNTB2
CALB2 IQCJ MTND6P21 NMT2 RP11-216L13.17 SLC38A2 DUXAP8 PDHA1 SLC45A1 PPIAP19 RP11-339B21.8 NT5C1A NT5E RPL7P30 RGS4 STK17A RP11-96J15.1 ANKRD34B DENND5B NDC1 NOC3L SFRP1 ADD2 WARS1 SIX1
GTF2H3 FMNL2 CTD-2516K3.3 TPRG1 RBBP7 ADGRG6 GAPDHP14 RP11-251G23.2 MYC EIF2S3 PHB2 GNE NUDT21 MBTPS2 SMS CGREF1 SRPK1 DPYD MCCC2 CEP170 SEH1L ARMC12 PTCD3 CCDC166 PALD1
FOXD2 GS1-393G12.13 CDCA7 ABCC2 RP11-123M21.2 RAET1K PRRX2 WDR3 EBF3 WDR75 LIX1L RRP1B FAM8A6P SMURF2 DLG1 ASMTL HMMR GFM2 RP11-77K12.1 RP11-130L8.3 DDX47 SPACDR SLC25A6P5 RP11-153M3.1 TDGP1
MAK16 CCDC190 OLA1 DKKL1 DNM1L HSPB1P1 SCML2 TXLNG LOC102724560 BFSP1 AC011290.5 TAF5 AIFM1 TBC1D3P1 ASPM DHTKD1 PRDM8 TUFM WDR35 ULBP3 FAAHP1 NEMP2 NOB1 NLN TRIP12
SLC16A1 VIM SLC25A41 NPM1 MCM6 GJC1 RNF182 SNRPEP4 ORC5 HTR7P1 LDHBP3 ZMYM1 CTD-2554C21.1 MRPS36P5 ZP3 PYGB RP11-101E3.5 DLX4 DFFA CCDC77 ADTRP RP3-497J21.1 APOBEC3C AKR1C6P RP11-120B7.1
SEMA3D GLO1 ZNF300 CKS1BP3 MRPS27 KLHL10 CAPRIN2 AP1S1 EPOP EEF1A1P16 LAS1L PARPBP RP11-390K5.1 CCNHP1 RP11-545J16.1 GTF3C3 MAP2K2 SEMA3C VEGFC DHX33 NUP205 KIF20B LRPPRC YARS2 SCO1
CNN2P9 PWP2 TERF2 OGFRL1 RPL39 NDC80 GPX1P1 RPL35P5 TUBB4A CTB-52I2.4 CPSF3 RP11-78H18.2 P2RX5 VTA1P1 SMARCD2 LRRC3 ANAPC1 RASSF8 RP11-599J14.2 EIF3M RPL36A SPRY2 CBR3 USP10 CDCA2

Transcription factor: OSR1 (odd-skipped related transcription factor 1)
